# MM370

Organism: Homo sapiens
Source: Enrichr library DepMap CRISPR GeneDependency CellLines 2023
Set type: genes whose CRISPR knockout reduces the fitness of a cancer cell line
Resource: https://depmap.org/

Genes (311):
ACD, ACTR5, ADAM11, ADAT3, ADRM1, AGAP9, ARF6, ARHGAP9, ARID1A, ARMC5, ARNT, ASH2L, ATMIN, ATP23, ATRX, ATXN2L, ATXN7L3, AURKAIP1, BAP1, BARD1, BECN1, BIRC2, BLM, BOD1L1, BORCS5,
BORCS8, BRAF, BRAP, BRAT1, BRCA1, BRD2, BTAF1, C18ORF21, C1D, C9orf78, CASC3, CBFB, CBLL1, CCDC12, CCDC137, CCDC22, CCS, CEACAM6, CEP131, CEP55, CFDP1, CHKA, CHTOP, CIAO2A, CIT,
CLPP, CLPX, COASY, COMMD3, CORO1C, COX11, COX6B1, COX6C, CPAP, CRAMP1, CRTC3, CS, CSDE1, CSH2, CSNK2A1, CTDNEP1, CYB5B, CYP4F11, DCTN1, DDX1, DET1, DICER1, DIDO1, DNAJA1, DNAJC13,
DPM2, DPY30, DRAP1, E2F3, EIF5B, ELOA, EMC4, EPG5, EPOP, FAF2, FANCM, FASN, FBLIM1, FCHO2, FERMT2, FOXO3, FRG2C, GALP, GATAD2A, GDF1, GOLGA6L6, GOLGA8M, GOLGA8N, GOLGA8R, GON4L,
GPAT2, GSDMA, H1-2, H2AC7, H2BC3, H3-4, HAPSTR1, HNRNPA1L2, HTT, HUS1, IDH3A, IL12RB2, INHBE, INTS10, INTS14, IPPK, IREB2, IRF4, ISCA1, IST1, JAZF1, KAT7, KATNB1, KDM5A, KIF14,
KIF22, KLF16, KNTC1, KRABD5, KRTAP10-9, KRTAP4-3, KRTAP4-4, KXD1, LCE1B, LCE3A, LCE3C, LCMT1, LENG1, LENG8, LSM12, LSM14A, MAP2K1, MAP3K7, MAPRE1, MARCHF5, MARK2, MBTD1, MBTPS2, MCCD1, MCMBP,
MDM2, MEAF6, MED19, MED24, MED25, MED7, MGAT1, MITF, MIX23, MLX, MON2, MORF4L1, MRPL28, MRPL58, MSI2, MSL1, MT2A, MTMR6, MTMR9, MUS81, MXRA7, MZT2A, NAA30, NACA2, NAF1,
NASP, NCOA4, NDUFA13, NDUFA2, NFYA, NIPBL, NKAPD1, NPEPPS, NR0B2, NR2C2AP, NSMCE1, NSMCE2, NSMCE4A, NSRP1, OR10A4, OR4C46, OR4D1, OR6C6, OR7G2, OR8A1, PAGR1, PAN2, PAXIP1, PDCD5, PDCD6IP,
PDS5A, PDS5B, PDSS1, PEX13, PEX5, PGM3, PHF12, PIK3R4, PNKP, POGZ, POLR1G, PPME1, PPP2R2A, PPP6C, PPP6R3, PRDM10, PRDX2, PRKAR1A, PRRC2A, PSENEN, PSTK, PTGES3, PTMS, PYM1, RAB1A,
RAB21, RAB7A, RBM10, RBM5, RBSN, RND1, RNH1, RPRD1B, RTRAF, RUNX3, SCAND1, SDHB, SEPHS1, SIGLEC11, SLC25A51, SLC39A10, SLC4A5, SMARCA4, SMARCC1, SMARCD1, SNRNP48, SOX10, SOX9, SPIC, SSBP3,
STAG2, STARD7, SUPT20H, SUZ12, SVBP, SYNCRIP, TADA1, TADA2B, TADA3, TAF13, TAF3, TAF5L, TAF6L, TBL1XR1, TEDC1, TEDC2, TFAP2A, TIPRL, TJP3, TMEM242, TMEM41B, TOR2A, TPRKB, TRAF2, TRMT6,
TRNP1, TSC1, TSPYL5, TTLL11, TWF2, UBA5, UBAP2L, UBB, UBE2O, UBE2V1, UBIAD1, UFC1, UFL1, UFM1, UTP14A, VDAC2, VEZF1, VPS26A, VPS29, VPS35L, VPS39, VPS45, VPS52, WAC, WAPL,
WASHC3, WASHC5, WDR73, WDR83OS, WDTC1, YTHDF2, ZC3H13, ZEB2, ZNF468, ZNF593, ZNHIT1
